Organism: Homo sapiens
Source: Harmonizome dataset Reactome Pathways 2024
Set type: pathway
Association: protein-pathway associations from curated pathways
Measurement: association by literature curation

Genes (27):
- AHCTF1 (AT-hook containing transcription factor 1)
- KPNB1 (karyopherin subunit beta 1)
- NDC1 (NDC1 transmembrane nucleoporin)
- NUP107 (nucleoporin 107)
- NUP133 (nucleoporin 133)
- NUP155 (nucleoporin 155)
- NUP160 (nucleoporin 160)
- NUP188 (nucleoporin 188)
- NUP205 (nucleoporin 205)
- NUP35 (nucleoporin 35)
- NUP37 (nucleoporin 37)
- NUP43 (nucleoporin 43)
- NUP54 (nucleoporin 54)
- NUP58 (nucleoporin 58)
- NUP62 (nucleoporin 62)
- NUP85 (nucleoporin 85)
- NUP93 (nucleoporin 93)
- NUP98 (nucleoporin 98 and 96 precursor)
- POM121 (POM121 transmembrane nucleoporin)
- RAN (RAN, member RAS oncogene family)
- RANGAP1 (Ran GTPase activating protein 1)
- RCC1 (regulator of chromosome condensation 1)
- SEC13 (SEC13 homolog, nuclear pore and COPII component)
- SEH1L (SEH1 like nucleoporin)
- SUMO1 (small ubiquitin like modifier 1)
- TNPO1 (transportin 1)
- UBE2I (ubiquitin conjugating enzyme E2 I)

Gene list: Postmitotic nuclear pore complex (NPC) reformation
Link: https://reactome.org/PathwayBrowser/#/R-HSA-9615933
